Organism: Drosophila melanogaster
Source: FlyBase phenotype annotations (phenotypic class, or the anatomical structure affected)

Genes whose perturbation gives this phenotype (2):
- insc (inscuteable): insc<P8> PMID:7615665
- tin (tinman): tin<346> PMID:9621427

Phenotype: muscle cell of abdominal 6 dorsal transverse muscle 1
Any muscle cell (FBbt:00005074) that is part of some abdominal 6 dorsal transverse muscle 1 (FBbt:00058703).
Identifier: FBbt:00000899
Synonyms: A6 DT1 cell
Parent terms: is a muscle cell of A1-7 dorsal transverse muscle 1; is a abdominal 6 transverse muscle cell; part of abdominal 6 dorsal transverse muscle 1
